Organism: Schizosaccharomyces pombe
Source: PomBase single-locus phenotype annotations

Genes whose perturbation gives this phenotype (2):
- vps32 (ESCRT-III subunit protein Vps32): vps32delta (deletion, cell growth assay) PMID:29856841
- ccr1 (NADPH--hemoprotein reductase): ccr1delta (deletion, cell growth assay) PMID:32571823; ccr1-1 (amino_acid_mutation, Not assayed or wild type, cell growth assay) PMID:32571823

Phenotype: sensitive to fenpropimorph
A phenotype observed in the vegetative growth phase of the life cycle in which cells show increased sensitivity to fenpropimorph. Cells stop growing (and may die) at a concentration of fenpropimorph that allows wild type cells to grow.
Identifier: FYPO:0006581
Synonyms: hypersensitive to fenpropimorph; sensitive to fenpropimorph during vegetative growth
Parent terms: is a increased sensitivity to chemical during vegetative growth
